Organism: Saccharomyces cerevisiae S288C
Source: Alliance of Genome Resources disease annotations
Evidence codes: IEA electronic annotation; ISS sequence or structural similarity

Associated genes (4):
- PPA2 (inorganic diphosphatase PPA2): implicated, ISS based on PPA2 (Hsa) PMID:27523598
- TRX1 (thioredoxin TRX1): marker via orthology, IEA based on TXN (Hsa)
- TRX2 (thioredoxin TRX2): marker via orthology, IEA based on TXN (Hsa)
- TRX3 (Trx3p): marker via orthology, IEA based on TXN (Hsa)

Further genes annotated to more specific terms (7):
ABF2, HST1, KAR2, MYO1, RPS6A, RPS6B, SIR2

Disease: myocarditis
An extrinsic cardiomyopathy that is characterized as an inflammation of the heart muscle.
Identifier: DOID:820
Synonyms: Carditis; Myocardial Inflammation; Myocarditides
Parent terms: is a cardiomyopathy; is a extrinsic cardiomyopathy
Child terms with annotated genes: autoimmune myocarditis (7)
